Organism: Homo sapiens
Source: DSigDB
Evidence: text mining of abstracts

Genes named with it (4):
- COMT (catechol-O-methyltransferase): PMID 20220441, 20394182, 24962891, 20582993, 21738693, 20869623
- DDC (dopa decarboxylase): PMID 20303948, 20568067, 23646099, 21325500, 24409310, 21533995
- GCH1 (GTP cyclohydrolase 1): PMID 22068827, 22691284, 21631204, 20818608, 23660475, 23660475
- MAOB (monoamine oxidase B): PMID 24962891, 24950010, 24950010, 24165688, 22035030, 21325500

Compound: carbidopa
